GO term: lymph vessel morphogenesis
Species: Macaca mulatta
Database: Gene Ontology annotations
Description: The process in which the anatomical structures of lymph vessels are generated and organized. The lymph vessel is the vasculature carrying lymph.
Identifier: GO:0036303
Parent terms: is a anatomical structure morphogenesis; part of lymph vessel development
Child terms with annotated genes: lymphangiogenesis (9); lymphatic endothelial cell migration (1)
Aspect: biological process
Evidence codes: IBA biological aspect of ancestor

Genes annotated directly (1):
- SVEP1 (sushi, von Willebrand factor type A, EGF and pentraxin domain containing 1): involved in, IBA

Further genes annotated to more specific terms (10):
FLT4, CCBE1, SOX18, TIE1, PTPN14, BMPR2, PROX1, ACVRL1, FOXC2, LGALS8
